Gene list: hsa-miR-3942-3p
Species: Homo sapiens
Database: Harmonizome dataset TargetScan Predicted Conserved microRNA Targets
Link: http://www.targetscan.org/cgi-bin/targetscan/vert_70/targetscan.cgi?mirg=hsa-miR-3942-3p
Set type: microRNA
Association: target gene-microRNA associations predicted using conserved miRNA seed sequences
Measurement: association by computational motif search

Genes (558):
STAT6 RSF1 CWC27 RBMS1 DNAH14 SHROOM3 ARHGEF38 KLF4 NANP TEX26 AGA C5orf15 ODR4 ZMAT3 DUSP16 EMP2 PTGER2 EXOC8 PIWIL4 PAH ATP2B4 TRIM59 MRPL49 SRGN HUS1
LAMC1 RNF168 MEGF11 RAB27B TMEM167A YAF2 SLC25A2 PRPSAP1 PLEKHF2 TBL1XR1 PDCD4 RGS7BP SCG3 NAV3 FANCD2 COL15A1 SLC16A1 DST YBX3 SLITRK4 SPAG9 TNFRSF11B ADCY9 INO80C COX10
PLCL1 ARV1 EML1 COL17A1 TRIML1 SNUPN SAP30L TMEM38B WFDC8 XYLT1 ASB14 HDAC7 TGFA SLC25A24 RBBP5 MED13L MEIS1 ANKRD28 USP42 CSGALNACT2 WHRN PARP8 SNX21 PTPRN2 CNTN3
CXADR VIRMA RBM27 SMAD4 KRTAP13-1 EFCAB9 SBNO1 YIPF6 SANBR KLF12 ATP5MG KDM7A MID1 BAIAP2 C6orf62 FAM177A1 DCUN1D3 PCDH11X MATR3 TRAPPC10 EPPIN-WFDC6 CR1 RAP1A TFAP2B MAML3
PCDH11Y PRAME KCNAB1 MAF ADA CSRNP3 CRNKL1 UBFD1 DNAJC16 STAT3 CEP20 PJA1 CD80 IPO7 LY6K CRIM1 PLA1A MAB21L1 FAXC ARHGEF7 U2SURP PDIA3 ZNF527 SLC16A4 IRAG2
CDH13 ASB4 DNAJC15 DENND11 IFT22 FMNL2 CPSF6 FAM168B TACR2 ZC3H14 ESYT2 TRAM2 NALCN MGAT1 ZNF654 CTPS2 SLC39A10 WDR37 MLF1 CCSER2 PLA2R1 MARCHF5 UST APC MED23
ZBTB8A MYSM1 PKIA RALGAPA1 DLD NSRP1 DENND5B AXIN2 RIPOR3 RAB11FIP2 TAF5L LRBA WDR44 RRM1 TCF4 MCM8 ZNRF2 RNF43 TMEM97 DENND4A COL10A1 CNTLN NRAS SMPD4 RAB1A
PWWP2A DACH1 TSHZ3 FAM20B KIAA0825 BRPF3 TBX21 COL12A1 GAB1 ATRN ACVR1C RPAP3 SNX14 QKI AP1AR RBFOX1 HNRNPA2B1 DGKA PPM1B NUP62 GK5 MGAT3 ADAP2 GCLM CLIC5
OLA1 ZMYND11 TMEM121B SIX4 EN1 NIPA2 ENY2 CDS1 DNAJC21 CORO2A NAV1 YWHAQ CSRNP2 MPV17L P4HA1 TMEM71 MYOZ2 FOXK1 C1orf52 ELF2 BEND2 SHE TATDN2 PSMA5 SRSF1
EYA4 PLPP3 PRTG FAM107B CDC25A TCAF1 BDH2 AP1S1 SORBS1 SP8 KCTD2 SLMAP ZNF785 HDX RPA1 CIPC ACVR2B STK38L SASH1 PDE3B PAM LDB3 KLHL9 SETD7 CSNK1G3
TSHZ2 GAREM1 CCNT2 SEZ6L ARLN JMY RPRD1B GNPTAB RBM39 MAPK1 EID1 OPN3 AP2B1 PCSK1N ATP5PB HROB SPATS2L HTR2C MN1 CCDC141 TMEM209 IL3 YPEL1 XYLT2 SYNCRIP
LTB4R NOL4L CTLA4 CLASP1 TIGD6 LBH CAMTA1 VAMP7 GSAP FAM8A1 ZBTB43 SPINT2 SOCS6 NEGR1 SMC2 RBM25 TMEM17 PDE7A CYTH3 DIP2C GLI3 RANBP17 NOL4 TARDBP MCUR1
MED21 POU4F1 CD44 NUAK1 SAR1B MEST USP13 ARHGAP23 FAM180A NEUROG2 KCNE4 SOX6 STX7 GNG3 MMAA GRAMD2A GRIA1 NCOA7 PCDH17 GPAM SS18L1 PRRT2 CAMSAP1 MFN1 CDC42EP4
ZBTB33 SCAI FLVCR1 GOSR1 PPIP5K1 ZFAND5 C14orf119 HLCS WLS KMT2A ZBTB18 RREB1 AIF1L FAM117B SLC36A3 ASPHD2 GPR12 DAZ4 DAZ1 METAP1 DAZ2 DAZ3 COL22A1 KIAA1549L SOCS5
IQGAP1 MAEA GALNT2 RTF1 OTP UNKL ENAH PM20D2 CSF1 IPO5 ILF3 THEM4 RHOQ RSPO4 ZNF322 KRT35 EBF3 ME2 STC2 SENP2 ARHGAP26 SLC9A2 MAP1A MB21D2 CALML4
UPP2 HIF3A NHSL1 GNB4 RAB39B RAP2B PTPRD DNMBP RIMS2 MINK1 KCNS2 MAP9 RAB8B FGF12 MOB3C DAZL TCEANC2 MRTFB SLC12A2 OPHN1 ARMC8 SH2D1A ULK2 CDK13 PLEKHH1
BCAP29 HOXD9 NIPAL3 KPNA1 ZNF648 CELF4 KLHL23 ANKRD12 PEG10 KDM5C PHOSPHO2-KLHL23 GTPBP10 CFAP91 RUBCN CPD TNFRSF8 TFCP2L1 GATC PTPN3 HNRNPU SMG1 ZSCAN25 ZBTB44 MAGT1 PRKAA2
SLC5A1 CHRDL1 RNF141 PAK2 UBE3B SH3BGRL2 HK2 SSX2IP PRRX1 ICE2 BMP8B PTCD1 ATP5MF-PTCD1 MID1IP1 UFM1 ZNF362 CALHM5 AGPS ARID3B FUT9 BMPR2 APPBP2 DCX NOVA1 RGS3
GNPNAT1 KLHL6 SLC30A8 STRN IRF6 CPM KCNJ5-AS1 FAM20A SAMD4A ERAP1 ZNF618 TMED5 ZBED4 NR2F2 LARP1 NFIA G6PC1 TMEM64 NBL1 MICOS10-NBL1 FAM216B VASH2 LRRN2 LPP FAM222B
ANTXR2 STUM TENT4B NMT2 BPNT2 TMEM184A GIGYF2 HOOK3 SPTLC2 PTGR3 MAP3K2 TRPM7 SYT2 C8orf44-SGK3 SGK3 ARFIP2 ARMH3 POPDC1 LGALSL C3orf70 HAUS2 PANK1 RAB11FIP1 DSEL ERO1B
VCPIP1 MFAP3L HLF EFNB3 TET2 TNRC6B HIF1AN IKZF2 ZC3H12C ZFP14 ZFYVE26 ST8SIA1 KPNA4 CALU MDM4 UBASH3B RBBP4 PCYOX1 HIPK2 TBC1D30 TRIM2 DHX33 CEP350 SYNJ2 NAA50
CLCN5 PAX6 LMLN TEAD1 ZNHIT6 RIMKLA FLT1 KCMF1 TRMT9B UBE2J1 CACNA1C MYOCD KCNJ10 MED1 SLC7A2 FOXP2 TOR1AIP2 ZEB2 XRN1 MTX3 PIK3R1 ANKRD52 STS ZFHX3 USF3
FOXN3 KCNA1 SLC4A7 ILDR2 PEAK1 HECA SHANK2 ITPRIPL2
